trust total
Homo sapiens, Enrichr library Enrichr Users Contributed Lists 2020

Set type: gene lists contributed by users
Resource: https://maayanlab.cloud/Enrichr

Genes (47):
- ABLIM1 (actin binding LIM protein 1)
- ANGPTL6 (angiopoietin like 6)
- ATXN1 (ataxin 1)
- CD80 (CD80 molecule)
- CLIP2 (CAP-Gly domain containing linker protein 2)
- CLSTN1 (calsyntenin 1)
- DVL2 (dishevelled segment polarity protein 2)
- ELOVL5 (ELOVL fatty acid elongase 5)
- ETS2 (ETS proto-oncogene 2, transcription factor)
- EVI2A (ecotropic viral integration site 2A)
- GSPT2 (G1 to S phase transition 2)
- H6PD (hexose-6-phosphate dehydrogenase/glucose 1-dehydrogenase)
- HDAC7 (histone deacetylase 7)
- HIC1 (HIC ZBTB transcriptional repressor 1)
- ITGB3BP (integrin subunit beta 3 binding protein)
- JMY (junction mediating and regulatory protein, p53 cofactor)
- KATNBL1 (katanin regulatory subunit B1 like 1)
- LIPT1 (lipoyltransferase 1)
- LNPK (lunapark, ER junction formation factor)
- LSM11 (LSM11, U7 small nuclear RNA associated)
- MGLL (monoglyceride lipase)
- NRROS (negative regulator of reactive oxygen species)
- PLD2 (phospholipase D2)
- PRRT3 (proline rich transmembrane protein 3)
- QDPR (quinoid dihydropteridine reductase)
- RPP40 (ribonuclease P/MRP subunit p40)
- SEL1L3 (SEL1L family member 3)
- SEMA4C (semaphorin 4C)
- SLC39A6 (solute carrier family 39 member 6)
- STX11 (syntaxin 11)
- STX2 (syntaxin 2)
- TIFA (TRAF interacting protein with forkhead associated domain)
- TIMM23 (translocase of inner mitochondrial membrane 23)
- TIMM23B (translocase of inner mitochondrial membrane 23 homolog B)
- TMEM107 (transmembrane protein 107)
- TMEM116 (transmembrane protein 116)
- TMEM65 (transmembrane protein 65)
- TNFRSF8 (TNF receptor superfamily member 8)
- TRAF1 (TNF receptor associated factor 1)
- TRAF3 (TNF receptor associated factor 3)
- TRDMT1 (tRNA aspartic acid methyltransferase 1)
- TRPV2 (transient receptor potential cation channel subfamily V member 2)
- UBXN11 (UBX domain protein 11)
- USP10 (ubiquitin specific peptidase 10)
- XXYLT1 (xyloside xylosyltransferase 1)
- ZNF449 (zinc finger protein 449)
- ZNF821 (zinc finger protein 821)
